regulation of DNA recombination
Nakaseomyces glabratus CBS 138, Gene Ontology annotations

Any process that modulates the frequency, rate or extent of DNA recombination, a DNA metabolic process in which a new genotype is formed by reassortment of genes resulting in gene combinations different from those that were present in the parents.

Identifier: GO:0000018
Parent terms: is a regulation of DNA metabolic process
Regulates: regulates DNA recombination
Child terms with annotated genes: regulation of reciprocal meiotic recombination (4); positive regulation of DNA recombination (1)
Aspect: biological process
Evidence codes: IEA electronic annotation

Genes annotated directly (1):
- CBF3D: acts upstream of or within, IEA

Further genes annotated to more specific terms (4):
- ADA2 (chromatin-binding transcription regulator ADA2)
- CAGL0D02244g
- HOG1 (mitogen-activated protein kinase HOG1)
- RAD50 (MRX complex DNA-binding subunit)
